Disease: familial multiple nevi flammei
Species: Xenopus laevis
Database: Alliance of Genome Resources disease annotations
Description: A capillary disease characterized by dark red to purple, nonelevated, sharply circumscribed patches which blanch on pressure with a glass, do not spontaneously regress, and have normal rates endothelial cell turnover.
Identifier: DOID:0111529
Synonyms: capillary malformations; CMAL; CMC; Congenital Capillary Malformations; congenital capillary malformations, 1; familial multiple port-wine stains
Parent terms: is a capillary disease; is a Port-Wine Stain; is a Vascular Malformations
Evidence codes: IEA electronic annotation

Associated genes (2):
- gnaq.L (guanine nucleotide binding protein (G protein), q polypeptide L homeolog): implicated via orthology, IEA based on GNAQ (Hsa)
- gnaq.S (guanine nucleotide binding protein (G protein), q polypeptide S homeolog): implicated via orthology, IEA based on GNAQ (Hsa)
